Set: CAMK2B human kinase ARCHS4 coexpression
Species: Homo sapiens
Database: Enrichr library ARCHS4 Kinases Coexp
Set type: genes whose expression correlates most with the named gene across public RNA-seq samples
Resource: http://amp.pharm.mssm.edu/archs4

Genes (299):
ABCA2, AC255361.1, ACSL6, ADAM11, ADAM22, ADCY1, ADGRB2, ADGRL1, ADORA1, AGAP2, AIFM3, AK5, ANKRD24, APBA1, APBB1, APLP1, ARHGDIG, ARHGEF25, ARHGEF4, ARNT2, ASPHD1, ASPNAT, ATP1A2, ATP1A3, ATP1B2,
ATP2B2, ATP2B3, ATP6V0E2, ATP6V1G2, B3GAT1, B4GAT1, BRSK1, BRSK2, BSN, CA11, CABP1, CACNG3, CADM3, CALM1, CALM3, CALN1, CALY, CAMK2A, CAMK2N1, CAMKK1, CAMKK2, CAMTA2, CARNS1, CASKIN1, CBLN1,
CBLN3, CCK, CDH22, CDK5R2, CEND1, CERS1, CHD5, CHN1, CHRM1, CLCN4, CLIP3, CLSTN1, CLSTN3, CNKSR2, CNP, CNTNAP1, CPLX1, CPLX2, CPNE6, CRTC1, CTNND2, DBNDD2, DDN, DIRAS1, DIRAS2,
DLG4, DLGAP1, DLGAP3, DNAJB2, DNAJC6, DNM1, DOC2B, DOCK3, DPP6, DUSP8, DYNC1I1, EEF1A2, ENO2, EPB41L1, FAIM2, FAM107A, FAM131B, FAM163B, FAM219A, FBXO2, FBXO41, GABBR1, GABBR2, GABRA1, GABRA6,
GABRD, GALNT17, GAS7, GDI1, GNAO1, GOLGA7B, GPR158, GPR162, GPRC5B, GRIN1, GRIN2A, GRIN2C, GRM4, HAPLN4, HCN2, HPCA, HPCAL4, HRH3, HSPA12A, IDS, IGSF8, IQSEC2, IQSEC3, JPH3, JPH4,
KCNA1, KCNA2, KCNC1, KCNC2, KCNC3, KCNH3, KCNJ4, KCNJ9, KCNK9, KCNQ2, KCNS1, KCNT1, KIAA0513, KIF1A, KIF3C, KIF5A, KIFC2, KLC2, KNDC1, LGI3, LMTK1, LMTK3, LONRF2, LRTM2, LYNX1,
MAG, MAP1A, MAP3K10, MAP6D1, MAPK8IP1, MAPK8IP2, MAPK8IP3, MAPRE3, MAPT, MCF2L, MDGA1, MGAT5B, MT3, MTSS2, MTURN, NAP1L2, NAPB, NCDN, NCS1, NDRG2, NDRG4, NEURL1, NGEF, NMNAT2, NPTX1,
NPTXR, NRGN, NRXN2, NXPH3, NYAP1, OLFM1, OPCML, PACSIN1, PALM, PAQR6, PCDHGC5, PCSK1N, PDXP, PDZD4, PGBD5, PHF24, PIANP, PIP5K1C, PITPNM3, PKD1, PLEKHB1, PNMA3, PNMA8B, PPFIA3, PPFIA4,
PPP2R2C, PPP2R5B, PPP3R1, PREPL, PRKAR1B, PRKCE, PRKCG, PRKCZ, PRR35, PRRT1, PRRT2, PSD, PSD3, PTGDS, QDPR, RAB3A, RAB6B, RAP1GAP, RAPGEF4, RASGRF1, RBFOX1, RBFOX3, RCAN2, RIMS3, RIMS4,
RP5-1187M17.10, RPH3A, RTN3, RUNDC3A, SCAMP5, SCN1B, SCN2A, SCN2B, SCN4B, SEPTIN3, SEPTIN4, SEPTIN5, SEZ6L2, SH3GL2, SHANK1, SLC12A5, SLC17A7, SLC22A17, SLC25A23, SLC6A17, SLC6A7, SLC8A2, SMIM10L2A, SMIM10L2B, SNAP25,
SNAP91, SNCB, SNPH, SOHLH1, SPARCL1, SPOCK1, SPRYD3, SPTBN2, SPTBN4, SRCIN1, STMN3, STX1A, STX1B, STXBP1, SULT4A1, SV2A, SV2B, SYN1, SYN2, SYNGR1, SYNGR3, SYNPR, SYP, SYT1, SYT11,
SYT2, SYT7, TCEAL6, TEF, THRA, TMEM130, TMEM151A, TMEM151B, TMEM178A, TMEM59L, TMOD2, TOM1L2, TPPP, TSPAN7, TTBK1, TUBB4A, UNC13A, UNC5A, VAMP2, VSNL1, VXN, YWHAG, YWHAH, ZNF365
